MP_RETINA_COLOBOMA
Mus musculus, MSigDB 2026.2.Mm, Mammalian Phenotype Ontology

congenital defect of the retina in which some part of the structure is absent

Exact source: MP:0010715

Members (5):
- Kdm2b (lysine (K)-specific demethylase 2B)
- Arb2a (ARB2 cotranscriptional regulator A)
- Lrp6 (low density lipoprotein receptor-related protein 6)
- Smoc1 (SPARC related modular calcium binding 1)
- Rybp (RING1 and YY1 binding protein)
